Organism: Saccharomyces cerevisiae S288C
Source: Alliance of Genome Resources disease annotations
Evidence codes: IEA electronic annotation; IMP mutant phenotype; ISS sequence or structural similarity

Associated genes (3):
- ACT1 (actin): implicated, IMP PMID:22753406; ISS based on ACTA2 (Hsa) PMID:22753406
- CRZ1 (DNA-binding transcription factor CRZ1): implicated via orthology, IEA based on PRDM6 (Hsa)
- MYO1 (myosin 1): implicated via orthology, IEA based on MYH11 (Hsa)

Further genes annotated to more specific terms (1):
- SAL1 (Ca(2+)-binding ATP:ADP antiporter SAL1)

Disease: patent ductus arteriosus
A congenital heart defect characterized by the persistent opening of fetal DUCTUS ARTERIOSUS that connects the PULMONARY ARTERY to the descending aorta (AORTA, DESCENDING) allowing unoxygenated blood to bypass the lung and flow to the PLACENTA. Normally, the ductus is closed shortly after birth.
Identifier: DOID:13832
Synonyms: patency of the ductus arteriosus; PATENT DUCTUS ARTERIOSUS 1; patent ductus arteriosus familial; patent ductus botalli; PDA; PDA1
Parent terms: is a congenital heart disease
Child terms with annotated genes: Fontaine progeroid syndrome (1)
